Mixed Oligodendroglioma-Ependymoma
Homo sapiens, DisGeNET, all sources

UMLS: C0751395
Class: Neoplastic Process

Score 0.3 or more (7):
DTX1, GDNF, HES1, IDH1, IDH2, HEY1, GFOD3P
